# nucleotide biosynthetic process

Organism: Homo sapiens
Source: Harmonizome dataset GO Biological Process Annotations 2023
Set type: biological process
Association: gene-biological process associations from curated gene annotations
Measurement: association by literature curation

The chemical reactions and pathways resulting in the formation of nucleotides, any nucleoside that is esterified with (ortho)phosphate or an oligophosphate at any hydroxyl group on the glycose moiety; may be mono-, di- or triphosphate; this definition includes cyclic-nucleotides (nucleoside cyclic phosphates). (Gene Ontology, GO_0009165)

Genes (20):
- ADSL (adenylosuccinate lyase)
- GART (phosphoribosylglycinamide formyltransferase, phosphoribosylglycinamide synthetase, phosphoribosylaminoimidazole synthetase)
- HPRT1 (hypoxanthine phosphoribosyltransferase 1)
- ME1 (malic enzyme 1)
- MTHFD1 (methylenetetrahydrofolate dehydrogenase, cyclohydrolase and formyltetrahydrofolate synthetase 1)
- NMNAT1 (nicotinamide nucleotide adenylyltransferase 1)
- NMNAT2 (nicotinamide nucleotide adenylyltransferase 2)
- NMNAT3 (nicotinamide nucleotide adenylyltransferase 3)
- PFAS (phosphoribosylformylglycinamidine synthase)
- PNP (purine nucleoside phosphorylase)
- PPAT (phosphoribosyl pyrophosphate amidotransferase)
- PRPS1 (phosphoribosyl pyrophosphate synthetase 1)
- PRPS1L1 (phosphoribosyl pyrophosphate synthetase 1 like 1)
- PRPS2 (phosphoribosyl pyrophosphate synthetase 2)
- PRPSAP1 (phosphoribosyl pyrophosphate synthetase associated protein 1)
- PRPSAP2 (phosphoribosyl pyrophosphate synthetase associated protein 2)
- RRM1 (ribonucleotide reductase catalytic subunit M1)
- RRM2 (ribonucleotide reductase regulatory subunit M2)
- RRM2B (ribonucleotide reductase regulatory TP53 inducible subunit M2B)
- SLC4A7 (solute carrier family 4 member 7)

Link: http://amigo.geneontology.org/amigo/term/GO_0009165
